# epidermal growth factor binding

Organism: Homo sapiens
Source: Gene Ontology annotations
Aspect: molecular function
Evidence codes: IBA biological aspect of ancestor; IEA electronic annotation; IPI physical interaction; TAS traceable author statement

Binding to epidermal growth factor.

Genes annotated directly (4):
- EGFR (epidermal growth factor receptor): enables, IBA; IEA
- NRDC (nardilysin convertase): enables, TAS PMID:12463163
- SEC61B (SEC61 translocon subunit beta): enables, IPI with EGFR PMID:19602593
- SHC1 (SHC adaptor protein 1): enables, IEA

Identifier: GO:0048408
Synonyms: EGF binding
Parent terms: is a growth factor binding; is a hormone binding
